Organism: Homo sapiens
Source: ChEA3 tissue library, fibroblast
Content: genes co-expressed with the factor in samples of this tissue

Co-expressed genes (300):
ZC3H12D, ABHD1, KCNG4, OPRD1, CLEC7A, CYP1A2, SPN, DNAAF1, C2orf81, PRRG4, NLRP12, DCDC1, ATP1A4, AC110926.4, IKZF3, TMEM105, NIBAN3, PDE6B, VAV1, Z97634.3, TRIM73, CDC20B, SCN11A, CTC-281F24.3, TCF23,
STMND1, FAM221A, NOS2P3, LILRA2, SPATA6L, RP11-307A17.2, PSPN, AC016712.1, RP11-566K19.12, HAMP, TAS2R4, PTCHD1, YWHAQP5, TMEM145, CDH17, MSANTD1, RP11-124D2.7, FAM227A, CEACAM22P, BDH1, LRRC36, MAST1, FCRL2, CCDC30, CATSPERG,
CA5A, CA6, SERPINA10, CTCFL, TERB1, CYP2B7P, HCAR1, RASSF6, KCNJ5, ZNF674, MCF2L2, DUOX1, INGX, MACROD2, MEFV, CCL22, ATP6V0D2, PCDHA9, SH2D3A, CATSPERB, VSIG1, ZNF793, CFAP97D1, KRT42P, CD209,
CFAP107, RP11-270M14.1, FRRS1L, ZIM3, RP5-1000K24.2, PDE6A, PIGR, RPS6KA5, GGT6, CTB-134H23.3, RP11-586D19.1, ZNF169, HSH2D, PADI4, TMC7, STAP2, RSPH10B2, ANKLE1, RSPH10B, RP11-551L14.4, CEACAM1, KCNE3, LRRD1, KLHL6, PPP5D1P,
RP1L1, FRMPD1, IYD, GSDMA, FCAR, AC156455.2, ONECUT3, RP11-809N15.3, BPIFB1, TMEM266, CARD14, TTC16, CCDC88B, ZNF713, MRLN, HLA-DQB1, GFI1B, PTPN7, KIR3DX1, MDS2, MRPS17P1, SLC26A8, RNFT2, PRR19, MYO1F,
MPV17L, ADGRD2, SLC25A34, XKR5, APOBEC3A, LY9, POLN, NOS1, ANXA13, CR1, SOX7, SGSM1, TRIM58, SLC19A3, PLEKHD1, LPO, RP3-499B10.3, PLIN5, ASPA, SMPD3, RP11-231P20.2, KLHL35, ADIPOQ, GP2, PRSS40A,
PCDH11Y, SHE, CCDC122, HYAL4, CLNK, LINC03042, PRSS27, ELOCP33, WNT9B, FCN1, LILRB1, TMPRSS11BNL, AGBL4, CD22, KCTD19, SIDT1, RP11-74M13.4, C4BPB, GIPR, CIMIP5, RP11-624J6.2, RP11-339B9.1, ACP7, LRMDA, ADGRF1,
MYO15A, FFAR4, MKRN9P, PCDHGA8, SMIM5, AARD, NOTO, SRARP, NMNAT1, HRH4, SEC14L4, ZNF396, ZNF785, WHAMM, ACAP1, VENTXP4, NYAP2, SFXN2, LRRC57, CABP4, MZB1, SLC60A1, MYLK3, EXD1, TNFSF14,
FAM9B, IGSF6, CREG2, UNGP1, TBC1D27P, CTB-159G17.3, HINFP, PKD1L2, MANSC1, TTYH1, PYGM, TFR2, MAP4K1, CD84, RP11-382D8.5, SH2D6, ZFP14, TLCD3B, RNF125, NPFFR1, SCIMP, ACER1, TASL, SULT2A1, ACACB,
TSLIG3C, ASB18, KLK10, TMEM116, OLA1P2, NFAM1, AC009967.3, WFDC8, ZNF382, GYG2P1, FUT6, CYTH4, LYL1, IL12RB1, AL353898.1, RDH13, ZNF716, DNAJB13, CACNG8, IARS2P1, WDR93, EYS, TBC1D30, SLC47A1, AGXT,
SLFN12L, SFTPB, CXCL16, LIX1, KCNA7, CRX, TMPRSS2, NWD1, NIM1K, DOCK8-AS1, NOTCH4, PDILT, ZNF506, CIROZ, KCNB1, ZNF829, KLRD1, ARL11, ST18, FRMPD3, CLEC3A, AL365202.1, CTD-2547L16.3, AC073551.1, TRPV3,
PRXL2C, APOC1P1, PSMD10P2, CTD-2521M24.4, PINLYP, LHFPL5, CPAMD8, NLRP8, MTCO1P25, GMFG, TAF1L, SACK1F, RP11-346I3.2, CFAP221, AL354828.2, SLC13A5, MYL10, RP11-153M7.3, PLA2G2D, KRTAP9-6, SRL, ITGA2B, ZNF556, SPACA6, CCDC158

Transcription factor: ZNF843 (zinc finger protein 843)
